Organism: Homo sapiens
Source: ChEA3 tissue library, retina
Content: genes co-expressed with the factor in samples of this tissue

Co-expressed genes (300):
TCF15, RP11-126O22.2, FAM47A, RP11-126O22.1, RP11-126O22.3, RP11-126O22.9, RP11-126O22.6, RP11-126O22.4, RP11-126O22.5, PRAMEF35P, ZNF519P2, FTH1P14, ARL2BPP1, RP11-126O22.7, RP11-126O22.11, AC136616.3, AC079325.5, IGHV3-22, RP11-126O22.10, RP11-432M8.2, SP9, RP11-126O22.8, SLC38A5, MTCO1P49, NMNAT1P2,
DLL3, RP11-528A4.3, SOCS2P1, MFNG, CT47A11, AC103563.6, OR6C73P, RP1-20N18.10, FTHL17, RP1-90J4.2, RP11-809F4.4, PIEZO1P1, RP11-432L12.1, RP11-810K23.7, RP4-608O15.4, FAM166AP2, B4GALNT2P1, KIF19, IGHVIII-38-1, OR4C49P, RP11-81M19.1, FAM163B, IGLVIVOR22-1, PYY, RP1-37N7.5,
CD7, MBD3L3, NEK4P3, CTD-2195M18.2, ASMT, HRH3, MEIOB, KCNN1, SDK2, KCNH6, IGHVIII-13-1, OR4K6P, AC092568.1, MTND4LP19, IGHVII-30-1, PRAME, CSHL1, CHODL, RP11-118M12.2, SUSD2, SIGLEC27P, HBQ1, PPP1R27, OR11N1P, IGLC4,
RP11-390F10.3, IGHV3-33-2, RP11-110F24.1, RP3-477M7.6, OR4S1, RP11-1109M24.12, NPW, PHF21B, FTH1P26, OR10B1P, SPATA31E2P, MBD3L2, HAS1, INHBE, RAC3, GFRA3, RP11-746M1.8, CACNA1H, ZFYVE9P2, RP11-196G18.1, SLC20A1P3, MCC, YPEL5P3, KCNS3, PHB1P17,
DUXAP3, PHOX2A, BCAS2P3, PPP1R26P3, ABCD1P2, RP11-403N16.5, HSPE1P20, AC008746.10, TMEM97, OR51AB1P, KRABD5P1, OLIG1, OPRL1, LY6L, ZDHHC22, AC009969.1, DEFB106B, SLC20A1P2, PLPPR5, DEFB110, PTCH2, EYA2, RP11-429P7.1, GXYLT1P2, THRB,
TMEM190, RP11-250H24.7, SYNGR4, HES6, BTBD17, XTBD1, CRABP2, HIC2, NOS2, SSTR2, CTD-2200P10.1, RP11-366M4.19, DMBX1, GRIN2D, RPL38, CLPTM1LP1, RP11-59E19.3, OR8V1P, LIMD2, CT476828.21, CT476828.5, AC003045.1, RAPGEF5, FGF4, GNG4,
RP11-118H4.3, AC008069.2, HOXC4, CABP7, MPPED1, GPC3, MTND2P7, TRIM65, MATK, ENSAP1, DDN, RP11-338N12.1, IGLL3P, CRELD2, CHRNA5, RP11-416L21.2, VN1R10P, ISL2, RP11-351E7.2, RP11-10F11.4, GJC2, LBX1, CACNA1G, TBC1D16, PEG10,
RBP4, STRADB, KRTAP10-3, KIF12, CSKMT, GPR50, GRK3, CORO2A, MRPS23, CLDN6, JPT1, PLD6, GDPD1, FOXG1, DOC2A, SLC17A9, DUS1L, SSU72L6, PMPCB, IGFBPL1, SH2D2A, RCOR2, INSM1, TRPC5, TRIM49C,
OR7E16P, AC004556.1, H2BC26, RP11-57A24.2, NANOGP10, LHX3, DPP10, OR10D1P, RP11-498M14.2, DBX1, LYZL1, PPP1R26P2, ATP5PD, GEN1, TMEM31, POM121L9P, SERPINI2, TCF24, SYT4, SINHCAF, DUSP2, POU3F4, IGF2BP1, NTS, ACTN3,
BNIP3P19, SYK, GALNT14, TNXA, KRTAP10-9, GNG8, OLIG3, POLR3D, PRR20C, GLRA4, F12, NPFFR2, ACE, TTI2, ZNF75A, GCK, RBFOX3, RP11-432M8.15, NAT9, EIF2AK3, TAMALIN, AMBN, CAMKV, FAM90A22, NEUROD6,
IRX1P1, HM190170.1, ROBO2, RP11-88I21.1, TMEM132E, FAAHP1, HYAL6P, CT476828.20, GFY, SKA2, EIF4A3, HOXB1, NPHS1, RPSAP35, PLPPR4, GCSHP2, H3C6, SMC6, ARHGAP9, IGDCC3, MTX3, SSU72L5, GIP, CCDC88C, HS3ST4,
FAM163A, IGFBP2, LLGL2, HMGN1P32, TRIM51CP, GEMIN5, RAX, BEND4, LIN28B, ANKRD20A10P, OR8L1P, SACK1A, KB-288A10.17, SSX19P, REM2, JAG2, NCBP2, NT5C3A, CTD-2503O16.3, KIRREL2, PUS7, MTNAP1, TRBV22-1, GAPDHP54, RP11-432M8.11

Transcription factor: EVX2 (even-skipped homeobox 2)
